RCSD1
Homo sapiens, miEAA, miRTarBase mature

microRNAs (6):
- hsa-miR-335-5p
- hsa-miR-3663-5p
- hsa-miR-4684-5p
- hsa-miR-490-3p
- hsa-miR-6843-3p
- hsa-miR-6848-3p
